RAP1 (DNA-binding transcription factor RAP1)
Saccharomyces cerevisiae, ChIP-Atlas target genes

Method: ChIP-seq peaks within 1 kb of the transcription start site, averaged over public experiments; at most 1,000 genes are listed

Genes ranked by mean peak score (1000):
YFL068W, YER190C-B, YNR077C, YML133C, YHR218W, YHL049C, YBL111C, YER189W, YRF1-8, YRF1-5, YRF1-1, YLL066W-B, YPR202W, YFL064C, YRF1-7, YRF1-6, YRF1-3, YEL075C, YLR462W, YRF1-2, GPD1, MAM3, GPD2, TKL2, TEF2,
TEF1, GAG1, YLR406C-A, RPL31B, YCR024C-B, PMP1, TCP1, CCT6, RPL2B, YIL055C, YIL054W, GPP1, ATG19, RPS7A, RKI1, YOL166W-A, RPS16A, RPL13B, BBC1, YOR394C-A, RPL16B, RPL11A, PRE2, RPL23A, RPS25B,
NUP2, TEM1, RPS1B, YCR108C, GCN4, YHR033W, POP5, FUN19, UTR5, MTC7, HYP2, ANP1, GAT1, FRS2, TYE7, HOG1, CCW12, YGL188C-A, RPS26A, COX4, SWI1, RPL42B, RPL36A, IRC15, CHS7,
RNR4, RPL1B, RPL1A, MRM2, RPS24A, SLS1, RRN5, PUT1, RPL27A, YOR292C, RPS10A, HXT5, ZTA1, RPS11B, FMP23, GUP2, COA2, YLR162W, RRT15, YLR264C-A, RPS28B, RPL41A, RPL13A, RPL32, ROX3,
VPS73, RPL28, RPL19A, AAC3, NAB3, YLR161W, YLR159W, YLR156W, YLR326W, RPL38, RPL35A, RPL35B, ARF2, ARF1, RPS19B, SOP4, RPS14B, ZEO1, SHR5, MDY2, MRX19, YJR146W, RPS4A, HMS2, RSM10,
ENA1, YOR302W, CPA1, RPS30A, YGK3, RPL25, LOT5, FAS1, RPS2, MON1, ARL1, SLX8, RPL23B, RPS0B, FRE8, MDJ1, HSP12, RPS12, RPL18A, YHL015W-A, RPS20, DUR3, RPS27A, YLL066C, YOR342C,
IXR1, YPR203W, YFL065C, TDA3, YLL067C, RPL24B, YFR057W, UTP6, RPS18A, RPS16B, ADH1, RPL17B, ATG27, TIM21, RPL26B, RPS26B, COM2, RPS10B, SEC59, RPL12B, MNN4, RPL30, RPL24A, LGE1, LEE1,
PMP3, RPS6B, RPS6A, RPL12A, RPL36B, MRS3, RPS9B, RPL21A, YKL063C, MSN4, YMR230W-A, RPS22A, RPL39, BDF1, YML6, RPS17A, SRF1, RPL41B, IES6, GLY1, RPS1A, YGR117C, RPS23A, YPL257W-A, YML040W,
YLR256W-A, YLR227W-A, YLR157C-A, YJR026W, YGR027W-A, YER137C-A, YDR365W-A, YDR261C-D, RPS5, UBI4, RUB1, ENT4, YJL028W, YJL027C, RNR2, RGI2, ENO2, ENO1, UGO1, RPL27B, RPL33B, YER158C, BUR6, ECM30, DIF1,
CAR2, RPL16A, PTK2, APS2, USV1, RPL22B, RPS4B, MNL1, TBF1, NAN1, HHO1, RPL26A, RPL6A, TSR1, RPS29B, CSM2, MPF1, SEC10, RPS31, DFR1, RPS25A, RPL40A, MLP2, NAG1, GSC2,
SER1, RPS30B, FYV12, SKN1, RPL11B, MRP13, YPR158C-C, YOL103W-A, YGR038C-A, YDR261C-C, SWC5, STE23, ECM19, CCW14, PYK2, MIT1, ARF3, RPS19A, RPL40B, MLP1, YDR365W-B, PHO89, NDL1, HAP1, YOL038C-A,
RPS15, RPP2A, RPL37A, YPR137C-A, YAR010C, FMP48, YBL029W, YBL029C-A, VMA6, RPL6B, RPL37B, PLM2, RPL17A, YGR050C, ADH3, DDR2, CSR2, APL4, EXG1, VPS53, SNF4, ERG5, PHM7, IMO32, UFO1,
RPM2, STF1, RPP1B, YBL071C-B, RPS8A, KTI11, AFT1, RPL14B, TRS23, RPS27B, ECM12, RPS23B, NAT3, RPL7A, YCL042W, PDI1, GLK1, AST1, RFT1, PIM1, HAP3, RPS9A, RPL33A, YFR018C, YOR032W-A,
KCC4, AGP1, YAP6, SWM1, YIR016W, RPR2, RPL34B, MMF1, HMS1, SFT1, RPL14A, IGD1, QDR2, YDR246W-A, VHS1, NTC20, POC4, KES1, SIP4, DPB11, SRP40, SFP1, DUS3, YEL023C, RPL9B,
GEA2, YPT31, FIR1, NCE102, YER188C-A, PDC1, CLN3, RPS29A, REH1, RPL2A, RPL43B, CTS1, RTA1, RPS0A, YCH1, PCT1, ADE3, ZRC1, ADG3, RPS7B, RPL21B, MSC6, GDS1, AQY1, RRT5,
FPS1, SPT3, SHE9, RRP5, TOS4, RPS11A, RPL8B, RXT3, RPL31A, YDL186W, PPH22, YCG1, UTP4, RPS21B, LCB3, VHR1, TOS8, PRO1, CFT1, YMR265C, RSN1, EDC2, HOM6, YLR464W, YEL076C-A,
YEL076C, CAF40, RPH1, RPS8B, AST2, SRO9, GFD2, RPL20B, YBL028C, RPL19B, RAS1, CRC1, RPL5, COX11, ZRT3, LST4, YPR148C, BUD22, NAT4, MOT3, RMD6, YPL162C, CCA1, YKL096C-B, CWP2,
RPS17B, ADA2, YLR154C-G, TAR1, RPS18B, QCR6, YJR029W, YJR028W, YGR027W-B, YNL190W, YNL162W-A, RPL42A, RIA1, FAA1, PRY1, PLB1, YPL199C, RPL7B, CYC3, SGV1, YGL007C-A, PMA1, YMR242W-A, RPL20A, VIR1,
PNC1, YLR159C-A, YLR157C-C, YLR156C-A, YLR154C-H, RPS14A, BPH1, YNR014W, RPL34A, PHO91, HMF1, RPL43A, PUF2, ZRG8, YER034W, YOR387C, VEL1, COS111, RPS24B, TDH3, SPG4, ADH4, RPL29, GSR1, YPL257W-B,
YOL103W-B, YML039W, YLR157C-B, YJR027W, YER138C, RPS13, AIM7, RPL10, BUD20, SER3, HSP26, KRS1, EHD3, YMR206W, MOT1, UGX2, SFA1, ADH6, ADH5, RIB3, YJL225C, YIL177C, CDC19, NSR1, CAR1,
DOT6, YOR365C, SCP1, RAD17, HXK1, SCM4, ORC2, GLN1, SET4, YBR196C-B, YAT1, YOR161C-C, PNS1, GAC1, VTS1, HAP5, ADI1, PHO4, PEX6, MDJ2, YIL046W-A, SYG1, MET30, RPL22A, VID24,
PRP8, AVT4, SED1, RAP1, TIP1, PFK2, PTR3, CDC14, YBR196C-A, PGI1, PTM1, NFU1, RAD16, CYC8, GPR1, YGR067C, PCL5, RFU1, YOR316C-A, NPL3, CYM1, SNC2, PDR10, YEF3, YCK2,
INN1, GIM3, PEX2, OPT1, CBP1, YBR071W, RGS2, XBP1, SGA1, SHH4, MAS1, FLC2, ACS1, LSM12, CIA2, VPS60, SPO20, OAF1, RAD2, YLR412C-A, INA1, PDR15, OYE3, DAP1, IZH3,
YOR192C-B, YER138W-A, YDR210W-B, PBI1, SUR1, LCL1, MRPL24, UPA1, HXT1, HSP78, IDH1, TLD1, YOL155W-A, PCL8, YOR338W, HIS3, DED1, RPS3, LCL2, CDC45, MTO1, ADE57, YIL092W, RSM25, VRP1,
RPP0, YCR041W, SEC62, EEB1, ACO2, ACO1, IDP2, IDH2, SPO73, IES5, TDA1, HAS1, SGT1, NOB1, HSP10, GIP3, HAP4, SIZ1, ADE8, UBP2, CAT5, ACA1, CMS1, YEL1, SKT5,
SSF2, BMT6, VID28, SNL1, BAR1, ACT1, FBA1, YDR210W-A, PRX1, KIP1, NEW1, ALG5, SPC24, ASC1, TIM9, YGR161W-C, TPO1, RPL8A, TVP15, YNL194C, YNL193W, COX19, PUT4, YPR063C, ROX1,
RPL15B, PHS1, MRPL49, BCK1, VMA22, MED6, FYV4, FRE6, COF1, MCR1, ZAP1, TIM54, SSO1, RRT6, RHO3, HOR7, PRR2, NOP6, HIS4, WSC4, OCA5, DNM1, YDL124W, HNT1, CDC48,
TRS120, MRM1, MCM7, HXT7, HXT6, GPM1, RPA34, MGA1, YKR041W, MET6, MOH1, ALD6, TPC1, RRP46, RPL9A, GRE1, FMP40, ACC1, GTO3, TIM8, SGM1, MCM22, TIR3, PDR11, PFK27,
MED7, EMG1, VHR2, WTM1, ZWF1, MRI1, SSA1, ERD2, EFB1, YER053C-A, DSF1, UTH1, SPR2, SAS5, MPP10, PPE1, YSF3, THO2, SRV2, YJR115W, SOK2, YBR197C, GIS1, CIN1, FAB1,
TMA10, ENB1, FMP45, HFI1, BBP1, YRO2, FKH2, YOR268C, PAC1, YLR410W-B, YLR410W-A, YGR161W-B, YGR161W-A, YFL002W-B, YFL002W-A, YDR261W-A, YDR034C-D, YCL020W, YCL019W, YJL077W-B, PRY3, YBL044W, ECM13, COR1, YML082W,
YCL068C, MATALPHA2, MATALPHA1, HMRA2, HMLALPHA2, HMLALPHA1, BUD5, ALD4, FAP1, SMM1, CTI6, KTI12, CCS1, EOS1, JEN1, PRT1, PRE10, LDB18, NQM1, RAD3, SCJ1, SSB1, RSM7, LAA1, TAF12,
PGA2, HRT1, SKS1, RMI1, RCF2, MNT2, CDC26, FLR1, AVT3, TIP20, YOR008C-A, YNL208W, TIR4, RIO2, PMR1, CUP2, COS3, COS2, BDH2, HSH49, MNN11, GON7, ATG36, SSM4, WHI2,
SMT3, SDH7, RIT1, RAS2, GNP1, PEP5, HST2, TPM1, NIS1, NDE1, ECM3, VBA2, OPI3, NPA3, MOG1, HOC1, VTA1, TIM23, FLC1, WTM2, SGN1, SWC3, PPA2, IPP1, HHT1,
LSM7, ALF1, ZIM17, STB1, SKP2, GPM2, PHO84, GTR1, CVM1, NMA1, ATG16, ALR1, YJL206C, NCE101, UTP14, PHO23, DUR12, GCR1, RRN6, FMT1, PTP1, LCB4, ISF1, MDM35, DEF1,
SRB2, YNL011C, YDL129W, SDH1, FPR1, PGK1, ADP1, STE14, NMD5, YPC1, YBR182C-A, SMP1, CPR4, YPS1, PUT3, HCS1, FSH3, ATP7, RAD54, STP4, SIT4, PPX1, VOA1, VMA21, TMA46,
LSM5, HAT2, FTR1, CIT2, SOH1, SCS3, MET13, YBL081W, ALG3, EFM3, MUP3, CBP2, EPL1, BUD27, YJL043W, MHP1, RRP7, PTA1, ERV46, AIR1, MSN2, APT2, PEX25, FCY2, YBR053C,
PMT4, MGM101, YGR240C-A, PFK1, RPT4, PMP2, GTT3, GCD1, YPL068C, RGL1, LAF1, BCD1, IMA4, IMA3, YJL077W-A, NET1, ICS3, THP1, SDH5, DSC2, ROT2, OM14, MRPL44, MRE11, YRM1,
RPC37, DBP7, HXT9, TEX1, RTC4, PRE7, FUI1, FRE1, CRR1, SUT1, PAA1, FMP16, DOA4, RIB1, HEK2, RPB7, MRP20, MNN10, PLP2, MNT3, DPL1, STE3, YJL107C, NOC4, IME2,
ASN2, ASN1, TAD2, SEN1, KAR2, RTN2, HEM3, PAU3, RPA43, RPA190, VPS21, UGA4, SWI6, SAP1, MRPL15, STS1, SQT1, CUP1-2, CUP1-1, PDR8, BOP2, YMR027W, YML100W-A, TSL1, RSB1,
PEX12, CUE4, ORM1, CAX4, ACB1, PAU20, MPS2, HSF1, UTP30, MET14, KTR2, VPS51, PST1, IRS4, CDC34, SEC11, DAL81, SOL4, HRK1, KIN2, IOC2, HMG2, HMG1, PDR12, SNQ2
